myofibril assembly
Homo sapiens, Harmonizome dataset GO Biological Process Annotations

Formation of myofibrils, the repeating units of striated muscle. (Gene Ontology, GO_0030239)

Link: http://amigo.geneontology.org/amigo/term/GO:0030239
Set type: biological process
Association: gene-biological process associations from curated gene annotations
Measurement: association by literature curation

Genes (27):
PDGFRA MYH6 TMOD2 OBSL1 FHOD3 CFLAR PROX1 MYL2 LMOD1 TTN LMOD3 CAPN3 PDGFRB ACTC1 CSRP3 NKX2-5 SRF MYH10 TMOD4 TMOD1 TCAP MYLK3 LMOD2 TMOD3 MEF2A
MYOZ1 KLHL41
